2-Hydroxyacid oxidase 1 (HAO1)
Therapeutic Target Database, clinical trial target

Gene: HAO1
Synonyms: HAOX1; Glycolate oxidase; GO; GOX; Glyoxylate oxidase
EC number: EC 1.1.3.15; EC 1.2.3.5
Function: Broad substrate specificity (S)-2-hydroxy-acid oxidase that preferentially oxidizes glycolate (PubMed:10777549, PubMed:17669354, PubMed:18215067, PubMed:10978532). The glyoxylate produced by the oxidation of glycolate can then be utilized by alanine-glyoxylate aminotransferase for the peroxisomal synthesis of glycine; this pathway appears to be an important step for the detoxification of glyoxylate which, if allowed to accumulate, may be metabolized to oxalate with formation of kidney stones (PubMed:10978532, PubMed:17669354). Can also catalyze the oxidation of glyoxylate, and long chain hydroxyacids such as 2-hydroxyhexadecanoate and 2-hydroxyoctanoate, albeit with much lower catalytic efficiency (PubMed:10777549, PubMed:17669354, PubMed:18215067). Active in vitro with the artificial electron acceptor 2,6-dichlorophenolindophenol (DCIP), but O2 is believed to be the physiological electron acceptor, leading to the production of H2O2 (PubMed:10777549, PubMed:17669354, PubMed:18215067, PubMed:10978532). Is not active on L-lactate and 2-hydroxybutanoate (PubMed:10777549). {ECO:0000269|PubMed:10777549, ECO:0000269|PubMed:10978532, ECO:0000269|PubMed:17669354, ECO:0000269|PubMed:18215067, ECO:0000303|PubMed:10978532, ECO:0000303|PubMed:17669354}.

Drugs by highest clinical status
Phase 1: BBP-711
